GO term: negative regulation of Ras protein signal transduction
Species: Caenorhabditis elegans
Database: Gene Ontology annotations
Description: Any process that stops, prevents, or reduces the frequency, rate or extent of Ras protein signal transduction.
Identifier: GO:0046580
Synonyms: down regulation of Ras protein signal transduction; down-regulation of Ras protein signal transduction; downregulation of Ras protein signal transduction
Parent terms: is a regulation of Ras protein signal transduction; is a negative regulation of small GTPase mediated signal transduction
Regulates: negatively regulates Ras protein signal transduction
Aspect: biological process
Evidence codes: IEP expression pattern; IGI genetic interaction; IMP mutant phenotype; IPI physical interaction

Genes annotated directly (13):
- gei-4 (BZIP domain-containing protein): involved in, IPI with lin-15B PMID:15990876; IPI with lin-15A PMID:15990876
- gap-1 (C2 domain-containing protein;GTPase Activating Protein family;Ras GTPase-activating protein gap-1): involved in, IEP PMID:9334333
- chd-3 (Chromodomain-helicase-DNA-binding protein 3 homolog): involved in, IMP PMID:10704416
- efl-1 (E2F/DP family winged-helix DNA-binding domain-containing protein): involved in, IMP PMID:11463372
- hpl-1 (Chromobox protein homolog hpl-1): involved in, IGI with hpl-2, let-23 PMID:16905130
- hpl-2 (Chromobox protein homolog hpl-2): involved in, IGI with hpl-1, let-23 PMID:16905130
- dpl-1 (Transcription factor dpl-1): involved in, IMP PMID:11463372
- sra-13 (Serpentine receptor class alpha-13): involved in, IMP PMID:12736202
- gap-2 (Ras GTPase-activating protein gap-2): involved in, IEP PMID:9619631
- hda-1 (Histone deacetylase 1): involved in, IGI with lin-9 PMID:10704416; IGI with lin-37 PMID:10704416; IGI with lin-38 PMID:10704416; IGI with lin-15A PMID:10704416; 1 more
- lin-15B (Protein lin-15B): involved in, IMP PMID:7982579
- tap-1 (TGF-beta-activated kinase 1 and MAP3K7-binding protein 1): involved in, IMP PMID:20230813
- lip-1 (Dual specificity protein phosphatase lip-1): involved in, IGI with let-60 PMID:11161219; IGI with let-60 PMID:12169634
